GO term: UDP-N-acetylglucosamine diphosphorylase activity
Species: Arabidopsis thaliana
Database: Gene Ontology annotations
Description: Catalysis of the reaction: N-acetyl-alpha-D-glucosamine 1-phosphate + UTP = diphosphate + UDP-N-acetyl-alpha-D-glucosamine.
Identifier: GO:0003977
Synonyms: UDP-N-acetylglucosamine pyrophosphorylase activity
Parent terms: is a uridylyltransferase activity
Aspect: molecular function
Evidence codes: IBA biological aspect of ancestor; IDA direct assay; IEA electronic annotation

Genes annotated directly (5):
- AT5G46420 (16S rRNA processing protein RimM family): enables, IBA
- GlcNAc1pUT1 (N-acetylglucosamine-1-phosphate uridylyltransferase 1): enables, IDA PMID:20557289; IEA; IBA
- GlcNAc1pUT2 (N-acetylglucosamine-1-phosphate uridylyltransferase 2): enables, IDA PMID:20557289; IEA; IBA
- UGP3 (UDP-glucose pyrophosphorylase 3): enables, IBA
- USP (UDP-sugar pyrophosphorylase): enables, IBA
